size
Homo sapiens, Harmonizome dataset GeneRIF Biological Term Annotations

A morphology quality inhering in a bearer by virtue of the bearer's physical magnitude.. Size is a morphology quality which describes a material entity's physical magnitude. (Experimental Factor Ontology, EFO_0001695)

Set type: biological term
Association: gene-biological term associations from literature-supported statements describing functions of genes
Measurement: association by literature curation

Genes (570):
A2M, ABCA1, ACE, ACE2, ACHE, ACKR3, ACTA1, ACTN3, ACTN4, ACVR1, ACYP2, ADAM12, ADAM8, ADAMTS13, ADAMTS19, ADH1B, ADIPOQ, ADIPOR1, ADRA2A, ADRA2B, ADRB1, ADRB3, AFP, AGGF1, AGT,
AHR, AKT1, ALB, ALDH1A1, ALDH1A2, ALDH1B1, ALDH2, ALK, ANGPTL4, ANKH, ANKRD6, ANXA3, APEX1, APOA1, APOA2, APOA5, APOB, APOC2, APOE, APP, AQP4, AR, ARAP1, AREG, ARF1,
ARF5, ARHGEF4, ARHGEF6, ARMS2, ASAH1, ASPA, ASPM, ATL1, ATM, ATOH7, ATP13A2, ATRX, ATXN1, ATXN2, ATXN3, ATXN8OS, AURKA, AURKB, AVP, BAK1, BAX, BCL2, BDNF, BIRC5, BMP4,
BMP7, BMPR1A, BRAF, BRCA1, BRCA2, BSCL2, BST2, C3, C4A, C4B, C9orf72, CA1, CA2, CA9, CADM2, CARD10, CAV1, CCK, CCL11, CCL2, CCNA1, CCNB1, CCND1, CCNL1, CD151,
CD1B, CD24, CD44, CDH1, CDH13, CDH17, CDK4, CDKN1B, CDKN2A, CDKN2C, CEP152, CETP, CFH, CFTR, CGGBP1, CHD8, CHGA, CHRM2, CKAP2, CKB, CKM, CKS1B, CLASP2, CLDN2, COL18A1,
COL1A1, COL3A1, COL4A6, COMT, CR1, CREM, CRP, CRYAA, CST3, CSTP1, CTLA4, CTNNB1, CTNND1, CTSD, CXCL10, CXCL8, CXCR3, CXCR4, CXCR5, CYP11B2, CYP17A1, CYP1A1, CYP21A1P, CYP2D6, CYP2J2,
CYP3A4, CYP4F2, CYP7A1, DAB2, DACH1, DCLRE1A, DEF6, DIO2, DKC1, DKK1, DMD, DMPK, DNM2, DOK7, DPP4, DPP6, DRD3, DRD4, DSTN, DUSP12, EDN1, EEF1A2, EGF, EGFR, EGR1,
EIF4EBP1, EIF6, ELAVL1, EMSY, EPCAM, EPHA1, EPHB4, EPOR, ERBB2, ERCC1, ESR1, ESR2, ETV4, EZR, F13A1, FABP4, FAF2, FBLN1, FBN2, FCGR3A, FCHO2, FEN1, FGA, FGF2, FGFR2,
FGFR3, FHIT, FKBP8, FLT3, FLT3LG, FLT4, FMR1, FN1, FST, FTO, FXN, FXYD5, GCG, GDF5, GDNF, GHR, GHRHR, GHRL, GHSR, GIP, GJA1, GJB2, GJB6, GLI1, GLYAT,
GP1BA, GPC3, GPER1, GPHN, GPR143, GPT, GRB10, GRIK2, GRIN1, GSK3B, GSTA1, GSTM1, GSTP1, H19, H2AX, HCN2, HGF, HIF1A, HMGA2, HMOX1, HOXA1, HOXD13, HP, HSD11B1, HSD11B2,
HSF1, HTR2C, HTT, ID2, IDO1, IFI16, IFNG, IGF1, IGF1R, IGF2, IGF2R, IGFALS, IGFBP1, IGFBP2, IGFBP3, IGFBP6, IGFL1, IL2, IL6, IL6R, INHA, INHBA, INHBB, INS, INSIG2,
IRS1, ITGA2B, ITIH5, ITLN1, JAK2, KAT5, KCNJ11, KCNK3, KCNQ1, KDR, KIF4A, KIR2DL3, KIR2DL4, KIR2DS1, KIT, KLF17, KLF2, KLK14, KLK4, KPNA3, KRAS, KRT17, KRT19, KSR1, LAMA3,
LAMB1, LATS2, LCN1, LCP1, LDLR, LEP, LEPQTL1, LEPR, LGALS13, LGALS3, LINC00312, LIPC, LMNA, LMNB1, LPA, LPL, LRP8, LRRK2, LTBP4, LY96, LYRM1, LYST, MADD, MAGEC2, MAP1LC3A,
MAP2K1, MAP3K20, MAP4K4, MAPT, MBTPS1, MBTPS2, MC4R, MCM2, MCM5, MCPH1, MECP2, MET, MFN2, MIR126, MIR134, MIR143, MIR181C, MIR195, MIR199A1, MIR380, MIR429, MIR9-1, MIR9-2, MKI67, MLH1,
MMP1, MMP13, MMP2, MMP3, MMP7, MMP9, MPL, MSH2, MST1R, MSTN, MT-ND1, MT1F, MT2A, MTA2, MTERF1, MTHFR, MTM1, MTOR, MUC1, MUC16, MUC4, MUC5AC, MUC6, MUSK, MYC,
NAA10, NEDD9, NF1, NFIB, NFKBIA, NME1, NOS1, NOS3, NPPB, NPY, NR3C1, NRBF2, NRG1, NTN1, NTRK1, NUS1, OLIG2, OPA1, OPN4, P2RX4, PABPN1, PAGR1, PAH, PAK4, PAPPA,
PAX9, PCDH10, PCTP, PDGFRA, PGF, PGR, PHF8, PI4KA, PKP1, PLAU, PLAUR, PLCL1, PLIN1, PLIN2, PLN, PLTP, PMEL, PNPLA2, PNPLA3, POLA1, PON1, POU5F1, PPA1, PPARG, PPFIA1,
PPP1R9B, PRC1, PRDX1, PRKCI, PRL, PROC, PROM1, PROP1, PRR16, PRSS56, PSMD9, PTCH1, PTEN, PTGS2, PTP4A3, PTPN6, PYY, RAB6A, RAC1, RACK1, RAD9A, RARRES2, RB1, RB1CC1, RBM5,
REG4, RELA, REN, REPIN1, RET, RPS6KA1, RPS6KB1, RPTOR, RUNX2, RUNX3, RYR1, S100A6, S100B, S100P, SAMD4A, SBDS, SCGB3A2, SCN8A, SCT, SEMA4D, SEMA5B, SERPINA1, SERPINA3, SERPINA5, SERPINB3,
SERPINB5, SERPINE1, SERPINI1, SF3B2, SF3B4, SFRP2, SGCE, SH3PXD2A, SHANK3, SHBG, SHH, SHOX, SIAH1, SKP2, SLC12A2, SLC2A1, SLC2A4, SLC6A4, SLCO1B3, SLIT2, SMAD7, SMC4, SMUG1, SNAI1, SNCA,
SNCB, SOCS2, SOCS3, SORL1, SOST, SOX2, SPHK1, SPP1, ST8SIA1, STARD10, STAT3, STC1, STC2, STIL, TARDBP, TERC, TERT, TFPI, TFR2, TGFB1, TGFBR3, THPO, THRB, TIMP1, TIMP2,
TJP1, TLR10, TLR2, TLR4, TNC, TNF, TNFRSF1A, TNNI3, TNNT1, TNNT2, TNXB, TOP2A, TP53, TP53AIP1, TPH2, TPM2, TPM3, TPX2, TRA, TRB, TRIM63, TSC1, TSC2, TXN, UBE2C,
UCP2, UGT1A1, UGT2B7, VCP, VDR, VEGFA, VEGFC, VEGFD, VHL, VRK2, VWF, WFDC12, WFDC2, XRCC1, XRCC5, YAP1, ZBTB33, ZDHHC8, ZNF174, ZNF335
